# CD8 T cells, Bladder

Organism: Homo sapiens
Source: singleCellBase
Tissue: Bladder

Markers, PMID 32460812 (2):
- CD8A (CD8 subunit alpha)
- CD8B (CD8 subunit beta)

Papers: Single-cell RNA sequencing reveals the tumor microenvironment and facilitates strategic choices to circumvent treatment failure in a chemorefractory bladder cancer patient
